Organism: Homo sapiens
Source: Enrichr library Rummagene signatures
Set type: gene sets mined from supplementary tables of open-access papers
Resource: https://rummagene.com/

Labelled up (66):
ACAA2, ACAT1, ALDH1L2, ATP5F1B, ATP5ME, ATP5MG, ATP5MGL, ATP5PD, ATP5PO, CAP1, CNPY2, COX5B, DDOST, DECR1, DEFA5, ECI1, EEF1B2, ENO1, ERP29, EVI2B, FCER2, FKBP2, GNB2, GSN, H1-4,
H1-5, H2AC12, H2BC13, HNRNPA2B1, HNRNPU, HSPA5, HSPA9, HSPD1, HYOU1, ICAM1, IDH3A, JCHAIN, LAMTOR5, LGALS1, LMAN1, MZB1, NPM1, OGDH, PDCD6IP, PDIA4, PEPD, PLAC8, PRDX1, PRDX4, RHOG,
RPL11, RPL12, RPL6, RPL7, RPN1, RPS19, RRBP1, SDF2L1, TALDO1, TIMM8A, TUBB, TUBB4B, TUFM, UGGT1, VIM, XRCC5

Gene set: PMC8021918-DataSheet 1.xlsx-MM-MC Vs HD-MC - Up-Gene Symbol
Study: PMC8021918
